protein-propionyllysine depropionylase activity (GO:0106231)
Mus musculus, miEAA, GO Annotations indirect mature

microRNAs (12):
- mmu-miR-138-5p
- mmu-miR-146b-5p
- mmu-miR-195a-5p
- mmu-miR-199a-5p
- mmu-miR-200a-3p
- mmu-miR-204-5p
- mmu-miR-217-5p
- mmu-miR-22-3p
- mmu-miR-29b-3p
- mmu-miR-34a-5p
- mmu-miR-7b-5p
- mmu-miR-9-5p
